Organism: Macaca mulatta
Source: Gene Ontology annotations
Aspect: molecular function
Evidence codes: IEA electronic annotation

Genes annotated directly: enables, IEA (6):
ATG14, F7H478, PIK3IP1, TRIM27, WDR81, WDR91

GO term: phosphatidylinositol 3-kinase inhibitor activity
Binds to and decreases the activity of a phosphatidylinositol 3-kinase (PI3K).
Identifier: GO:0141039
Parent terms: is a phosphatidylinositol 3-kinase regulator activity
